ciliary rootlet (GO:0035253)
Mus musculus, miEAA, GO Annotations indirect mature

microRNAs (43):
mmu-miR-200b-3p, mmu-miR-764-5p, mmu-miR-425-5p, mmu-miR-15a-5p, mmu-miR-30e-5p, mmu-miR-107-3p, mmu-miR-5125, mmu-miR-124-3p, mmu-miR-20a-5p, mmu-miR-5127, mmu-miR-1907, mmu-miR-302b-3p, mmu-miR-3110-5p, mmu-miR-291a-3p, mmu-miR-541-5p, mmu-miR-322-5p, mmu-miR-17-5p, mmu-miR-758-3p, mmu-miR-302a-3p, mmu-miR-214-3p, mmu-miR-135a-5p, mmu-miR-1981-5p, mmu-miR-150-5p, mmu-miR-340-5p, mmu-miR-105,
mmu-miR-1971, mmu-miR-302d-3p, mmu-miR-195a-5p, mmu-miR-34b-5p, mmu-miR-24-3p, mmu-miR-324-3p, mmu-miR-295-3p, mmu-miR-15b-5p, mmu-miR-497a-5p, mmu-miR-181a-5p, mmu-miR-294-3p, mmu-miR-761, mmu-miR-1906, mmu-miR-301b-3p, mmu-miR-9-5p, mmu-miR-16-5p, mmu-miR-106a-5p, mmu-miR-103-3p
